Gene set: PMC6547541-13059 2019 1713 MOESM2 ESM.xlsx-Eig DN-Unnamed 38
Species: Homo sapiens
Database: Enrichr library Rummagene signatures
Study: PMC6547541
Set type: gene sets mined from supplementary tables of open-access papers
Resource: https://rummagene.com/

Labelled down (129):
- EIF2AK3 (eukaryotic translation initiation factor 2 alpha kinase 3)
- EPHA1 (EPH receptor A1)
- FZD5 (frizzled class receptor 5)
- GCOM1 (GCOM1, MYZAP-POLR2M combined locus)
- GJB1 (gap junction protein beta 1)
- GPRIN2 (G protein regulated inducer of neurite outgrowth 2)
- HLA-DMA (major histocompatibility complex, class II, DM alpha)
- HTR3A (5-hydroxytryptamine receptor 3A)
- ITPKA (inositol-trisphosphate 3-kinase A)
- ITPRID2 (ITPR interacting domain containing 2)
- JUN (Jun proto-oncogene, AP-1 transcription factor subunit)
- KANK2 (KN motif and ankyrin repeat domains 2)
- KCNQ1 (potassium voltage-gated channel subfamily Q member 1)
- KLF4 (KLF transcription factor 4)
- KLF6 (KLF transcription factor 6)
- LARGE1 (LARGE xylosyl- and glucuronyltransferase 1)
- LRG1 (leucine rich alpha-2-glycoprotein 1)
- LRRK1 (leucine rich repeat kinase 1)
- LTF (lactotransferrin)
- LYN (LYN proto-oncogene, Src family tyrosine kinase)
- MARVELD3 (MARVEL domain containing 3)
- MERTK (MER proto-oncogene, tyrosine kinase)
- MET (MET proto-oncogene, receptor tyrosine kinase)
- METRNL (meteorin like, glial cell differentiation regulator)
- MICA (MHC class I polypeptide-related sequence A)
- MICB (MHC class I polypeptide-related sequence B)
- MKNK1 (MAPK interacting serine/threonine kinase 1)
- MMP14 (matrix metallopeptidase 14)
- MPV17L (MPV17 mitochondrial inner membrane protein like)
- MYZAP (myocardial zonula adherens protein)
- NEDD4L (NEDD4 like E3 ubiquitin protein ligase)
- NET1 (neuroepithelial cell transforming 1)
- NFATC1 (nuclear factor of activated T cells 1)
- NFE2L3 (NFE2 like bZIP transcription factor 3)
- NGEF (neuronal guanine nucleotide exchange factor)
- NME1-NME2 (NME1-NME2 readthrough)
- NME2 (NME/NM23 nucleoside diphosphate kinase 2)
- NME2P1 (NME2 pseudogene 1)
- NR5A2 (nuclear receptor subfamily 5 group A member 2)
- NRG4 (neuregulin 4)
- OGFRL1 (opioid growth factor receptor like 1)
- ONECUT1 (one cut homeobox 1)
- ORAI1 (ORAI calcium release-activated calcium modulator 1)
- OSBPL3 (oxysterol binding protein like 3)
- OTUD7B (OTU deubiquitinase 7B)
- OTX1 (orthodenticle homeobox 1)
- PAQR7 (progestin and adipoQ receptor family member 7)
- PDP1 (pyruvate dehydrogenase phosphatase catalytic subunit 1)
- PIEZO1 (piezo type mechanosensitive ion channel component 1 (Er blood group))
- PIP5K1B (phosphatidylinositol-4-phosphate 5-kinase type 1 beta)
- PLA2G1B (phospholipase A2 group IB)
- PLBD1 (phospholipase B domain containing 1)
- PLEK2 (pleckstrin 2)
- POLD4 (DNA polymerase delta 4, accessory subunit)
- POLR2H (RNA polymerase II, I and III subunit H)
- POLR2M (RNA polymerase II subunit M)
- PROX1 (prospero homeobox 1)
- PRSS16 (serine protease 16)
- RAB27B (RAB27B, member RAS oncogene family)
- RAF1 (Raf-1 proto-oncogene, serine/threonine kinase)
- RASEF (RAS and EF-hand domain containing)
- RBM38 (RNA binding motif protein 38)
- RBPJ (recombination signal binding protein for immunoglobulin kappa J region)
- RELB (RELB proto-oncogene, NF-kB subunit)
- RHOD (ras homolog family member D)
- RHOU (ras homolog family member U)
- RIMS3 (regulating synaptic membrane exocytosis 3)
- RIPK3 (receptor interacting serine/threonine kinase 3)
- RNASE1 (ribonuclease A family member 1, pancreatic)
- RNF144B (ring finger protein 144B)
- RRAD (RRAD, Ras related glycolysis inhibitor and calcium channel regulator)
- RTN4R (reticulon 4 receptor)
- SAV1 (salvador family WW domain containing protein 1)
- SECTM1 (secreted and transmembrane 1)
- SEMA4G (semaphorin 4G)
- SERPINB1 (serpin family B member 1)
- SGK1 (serum/glucocorticoid regulated kinase 1)
- SHANK2 (SH3 and multiple ankyrin repeat domains 2)
- SLC19A1 (solute carrier family 19 member 1)
- SLC22A10 (solute carrier family 22 member 10 (gene/pseudogene))
- SLC22A25 (solute carrier family 22 member 25)
- SLC22A9 (solute carrier family 22 member 9)
- SLC9A1 (solute carrier family 9 member A1)
- SMAD1 (SMAD family member 1)
- SMAD6 (SMAD family member 6)
- SMAGP (small cell adhesion glycoprotein)
- SMO (smoothened, frizzled class receptor)
- SMPDL3B (sphingomyelin phosphodiesterase acid like 3B)
- SP100 (SP100 nuclear body protein)
- SPATA13 (spermatogenesis associated 13)
- SRPK1 (SRSF protein kinase 1)
- SULT1A1 (sulfotransferase family 1A member 1)
- SULT1A2 (sulfotransferase family 1A member 2)
- SULT1A3 (sulfotransferase family 1A member 3)
- SULT1A4 (sulfotransferase family 1A member 4)
- TARBP2 (TARBP2 subunit of RISC loading complex)
- TBC1D16 (TBC1 domain family member 16)
- TCF3 (transcription factor 3)
- TCIRG1 (T cell immune regulator 1, ATPase H+ transporting V0 subunit a3)
- TGIF2 (TGFB induced factor homeobox 2)
- TK1 (thymidine kinase 1)
- TLR3 (toll like receptor 3)
- TM4SF1 (transmembrane 4 L six family member 1)
- TMEM102 (transmembrane protein 102)
- TNFRSF10A (TNF receptor superfamily member 10a)
- TNFRSF10B (TNF receptor superfamily member 10b)
- TNFRSF10C (TNF receptor superfamily member 10c)
- TNFRSF10D (TNF receptor superfamily member 10d)
- TPBG (trophoblast glycoprotein)
- TPST2 (tyrosylprotein sulfotransferase 2)
- TRAF7 (TNF receptor associated factor 7)
- TRIM31 (tripartite motif containing 31)
- TRPM4 (transient receptor potential cation channel subfamily M member 4)
- TTC7A (tetratricopeptide repeat domain 7A)
- UBA7 (ubiquitin like modifier activating enzyme 7)
- UBD (ubiquitin like modifier D)
- UBE2U (ubiquitin conjugating enzyme E2 U)
- VTN (vitronectin)
- VWA2 (von Willebrand factor A domain containing 2)
- WDR77 (WD repeat domain 77)
- WWC1 (WW and C2 domain containing 1)
- YAP1 (Yes1 associated transcriptional regulator)
- ZBTB16 (zinc finger and BTB domain containing 16)
- ZFHX3 (zinc finger homeobox 3)
- ZFP36L1 (ZFP36 like 1 zinc finger CCCH-type)
- ZMIZ2 (zinc finger MIZ-type containing 2)
- ZNF704 (zinc finger protein 704)
- ZNF710 (zinc finger protein 710)
- ZYX (zyxin)
